# dna polymerase iii complex

Organism: Homo sapiens
Source: Harmonizome dataset COMPARTMENTS Text-mining Protein Localization Evidence Scores
Set type: cellular component
Association: protein-cellular component associations from automated text-mining of biomedical literature
Measurement: association by text-mining

The DNA polymerase III holoenzyme is a complex that contains 10 different types of subunits. These subunits are organized into 3 functionally essential sub-assemblies: the pol III core, the beta sliding clamp processivity factor and the clamp-loading complex. The pol III core carries out the polymerase and the 3'-5' exonuclease proofreading activities. The polymerase is tethered to the template via the sliding clamp processivity factor. The clamp-loading complex assembles the beta processivity factor onto the primer template and plays a central role in the organization and communication at the replication fork. (Gene Ontology, GO_0009360)

Genes (7):
CLEC3B, RFC3, RFC5, RFC4, RFC1, RFC2, PCNA
